Organism: Homo sapiens
Source: Rat Genome Database disease ontology annotations (part 1 of 2)
Evidence codes: EXP inferred from experiment; IAGP association of genotype and phenotype; IDA direct assay; IEA electronic annotation; IEP expression pattern; IMP mutant phenotype; ISO sequence orthology; ISS sequence or structural similarity; TAS traceable author statement

Genes annotated directly (634):
- AANAT: ISO PMID:16441550
- ABCA1: IAGP from ClinVar PMID:28492532 | onset, IAGP PMID:18003760
- ABCB1: IAGP PMID:19470683
- ABCC2: ISO PMID:15319330; ISO PMID:18189363; ISO PMID:25152023
- ABCC8 (ATP binding cassette subfamily C member 8): EXP from CTD PMID:22209866; IAGP from OMIM; IAGP from ClinVar PMID:10204114; 31 more | susceptibility, IAGP PMID:15579791; IAGP PMID:18346985
- ABCG2: ISO PMID:25152023
- ACADS: IAGP from ClinVar PMID:18523805
- ACE: IEA from GAD PMID:15118671 | susceptibility, IAGP PMID:24452036
- ACOT2: ISO PMID:16979414
- ACP1: IAGP PMID:15281007
- ADA: IEP PMID:15168879
- ADAM17: IDA PMID:19581416; IDA PMID:19633828
- ADAMTS9: EXP from CTD PMID:18372903
- ADCY3: IAGP PMID:29311636
- ADCY5: EXP from CTD PMID:20081858; ISO PMID:12607610
- ADIPOQ: EXP from CTD PMID:12114044; IAGP PMID:24655058; IDA PMID:19622782; 5 more
- ADIPOR2: IAGP PMID:18075289; IAGP PMID:18548168; IDA PMID:18363889
- ADM: IEP PMID:17557032
- ADRA2A: ISO PMID:19965390 | susceptibility, IAGP PMID:19965390
- ADRA2B: IAGP PMID:17277585 | onset, IAGP PMID:17039423
- ADRB2: IEA from GAD PMID:15118671
- ADRB3: onset, IAGP PMID:16444766 | susceptibility, IAGP PMID:17727676
- AGAP2: ISO PMID:20068140
- AGER: IAGP PMID:11884895; IAGP PMID:21067572; ISO PMID:19735169; 1 more | treatment, ISO PMID:23630304
- AGRN (agrin): IAGP from ClinVar PMID:28492532
- AGRP: IAGP PMID:11554767; ISO PMID:18001323
- AGT: IEP PMID:17170378
- AGTR2: ISO PMID:18463192
- AHI1: IAGP from ClinVar PMID:28492532; IEP PMID:20045148
- AHSG (alpha 2-HS glycoprotein): IEP PMID:18633113 | susceptibility, IAGP PMID:18316360
- AK1: ISO PMID:20127051
- AKR1B1 (aldo-keto reductase family 1 member B): susceptibility, IAGP PMID:15569136
- AKT1: EXP from CTD PMID:31626838; ISO PMID:19052261; ISO PMID:19289493 | treatment, ISO PMID:24735788
- AKT2: EXP from CTD; IAGP from ClinVar; IAGP from OMIM; 10 more
- ALDH2 (aldehyde dehydrogenase 2 family member): IAGP PMID:15563966
- ALDOB: IAGP PMID:12646233; ISO PMID:19106228
- ALMS1: IAGP from ClinVar; IAGP from ClinVar PMID:22876109; IAGP from ClinVar PMID:24033266; 2 more
- ALOX12: IEP PMID:9500559
- ANGPT2: IEP PMID:15823283
- ANGPTL3: ISO PMID:15094378
- ANKRD23: ISO PMID:12456686
- AOC3: IEP PMID:19336232; ISO PMID:12663473; ISO PMID:14656718
- AP3S2: EXP from CTD PMID:21874001
- APC: IAGP from ClinVar PMID:1316610; IAGP from ClinVar PMID:25741868
- APLN (apelin): IEP PMID:18484561
- APLNR: ISO PMID:17692936
- APOA1: IAGP from ClinVar PMID:25741868; IEP PMID:18079481; IEP PMID:9649952
- APOA2: IEP PMID:19817643; IEP PMID:9649952
- APOA5: IAGP PMID:17548321; IEP PMID:16039297
- APOB: IAGP from ClinVar PMID:26467025; IAGP from ClinVar PMID:28492532; IEP PMID:18945923 | treatment, IDA PMID:15161783
- APOC1: IEP PMID:3757210
- APOC2: IEP PMID:12733353; IEP PMID:3757210
- APOD: IAGP PMID:7895459; IEP PMID:15369805
- APOE: IAGP from ClinVar; IEP PMID:18950899; IEA from GAD PMID:15118671
- APOH: IEP PMID:16126948
- APOM: susceptibility, IAGP PMID:16572495
- AQP7: IEP PMID:29783856
- ARNT: IEP PMID:16096055
- ARRB2: treatment, ISO PMID:24337852
- ARX: ISO PMID:16772326
- ASIP: IEP PMID:14633851; ISO from CTD PMID:8146154; ISS from MouseDO
- ASL: IEP PMID:16121806
- ATF3: EXP from CTD PMID:16123366
- ATM: IAGP from ClinVar PMID:17344846
- ATP2A1 (ATPase sarcoplasmic/endoplasmic reticulum Ca2+ transporting 1): ISO PMID:22009485
- ATP2A2 (ATPase sarcoplasmic/endoplasmic reticulum Ca2+ transporting 2): EXP from CTD PMID:16123366; ISO PMID:21216827; ISO PMID:22009485; 1 more
- ATP2A3: EXP from CTD PMID:16123366
- ATP5F1B: ISO PMID:21117707
- AUTS2: EXP from CTD PMID:30718926
- AVP: ISO PMID:17940875
- AXL: IMP PMID:10528229
- B2M: IEP PMID:15127324
- BACE2: treatment, ISO PMID:28337562
- BAD: ISO PMID:23032698
- BAX (BCL2 associated X, apoptosis regulator): EXP from CTD PMID:31626838 | treatment, ISO PMID:22543177
- BBS1: IAGP from ClinVar PMID:25741868
- BCHE: IDA PMID:16442234; IEA from GAD PMID:15118671 | susceptibility, IAGP PMID:11793025
- BCL2: EXP from CTD PMID:16959961; ISO PMID:23032698
- BCL2L1: EXP from CTD PMID:16959961
- BCL2L11: EXP from CTD PMID:28869590
- BDNF: IEP PMID:17151862
- BECN1: treatment, ISO PMID:21820301
- BGLAP: IEP PMID:15747054
- BHMT: EXP from CTD PMID:23665415
- BMAL2: IAGP PMID:17728404
- BRAF: EXP from CTD PMID:28869590
- BRCA2: IAGP from ClinVar PMID:25741868
- BTC: IAGP PMID:16306376 | susceptibility, IAGP PMID:15793259
- BTD: IAGP from ClinVar PMID:10206677
- C12orf43: IAGP from ClinVar PMID:25057215
- C2CD4A (C2 calcium dependent domain containing 4A): EXP from CTD PMID:20818381
- C2CD4B: EXP from CTD PMID:20818381
- C3 (complement C3): EXP from CTD PMID:20504758
- CACNA1D: IEP PMID:23229155 | susceptibility, IAGP PMID:23229155
- CADM2: IAGP PMID:28401323
- CALCA: ISO PMID:17151309; ISO PMID:19816194
- CALM1: ISO PMID:21216827
- CAPN10: EXP from CTD PMID:23349674; IAGP PMID:16721485; IAGP PMID:18554168; 5 more
- CARTPT: IEP PMID:27338624; ISO PMID:16443761; ISO PMID:27338624
- CASP12: ISO PMID:23032698
- CASP3: EXP from CTD PMID:15531508; IEP PMID:19100955
- CASP7: ISO PMID:23032698
- CASP8: EXP from CTD PMID:15531508; ISO PMID:17563067
- CASP9 (caspase 9): IAGP PMID:16038259
- CASQ1: IAGP PMID:15561962; IAGP PMID:15561963; IAGP PMID:18269685
- CAT: EXP from CTD PMID:15111504; IEP PMID:12357295
- CBS: EXP from CTD PMID:23665415
- CCDC78: IAGP from ClinVar PMID:25741868
- CCDC92: EXP from CTD PMID:28869590
- CCKAR: ISO PMID:16815799
- CCL2: ISO PMID:18388116 | treatment, ISO PMID:25899686
- CCL5: IEP PMID:17966842
- CCN2: ISO PMID:19902320
- CCND2: EXP from CTD PMID:24464100
- CCR2: IEP PMID:16631114
- CCR5: IEP PMID:17966842 | treatment, ISO PMID:23063706
- CD36: EXP from CTD PMID:31626838; IAGP PMID:15221799; IAGP from ClinVar PMID:16911630; 6 more | severity, IAGP PMID:16911630
- CD38: IAGP PMID:9754820; IDA PMID:12242463; ISO PMID:7669044
- CD40LG: IEP PMID:16423632; IEP PMID:19280268
- CDK4: IMP PMID:18678431
- CDKAL1: EXP from CTD PMID:17460697; IAGP PMID:18633108; IAGP PMID:18991055; 2 more
- CDO1: EXP from CTD PMID:23665415
- CEL: IAGP PMID:16369531; IAGP from ClinVar PMID:25741868
- CEP290: IAGP from ClinVar PMID:25741868; IAGP from ClinVar PMID:28492532
- CHEK2: IAGP from ClinVar PMID:10617473
- CHI3L1: IEP PMID:21143859
- CISD2: EXP from CTD PMID:28869590
- CLCN1: IAGP from ClinVar PMID:10737121
- CLPS: susceptibility, IAGP PMID:16189801
- CMIP: EXP from CTD PMID:28869590
- CNKSR2: EXP from CTD PMID:30718926
- CNR1: IMP PMID:18678611
- COL11A1: IAGP from ClinVar PMID:28492532
- COL3A1: ISO PMID:20836762
- COL5A1: IAGP from ClinVar PMID:25741868
- CP: IEP PMID:19834873
- CPB2: IEP PMID:11836301
- CPE: IAGP PMID:23776430 | onset, IAGP PMID:11462236
- CPT1A: EXP from CTD PMID:16123366; ISO PMID:19553925
- CREM: ISO PMID:16772326
- CRHR1: ISO PMID:20472052
- CRP (C-reactive protein): IEP PMID:16764962
- CRTC2: ISO PMID:23595987 | treatment, ISO PMID:19706791
- CST3: IEP PMID:19887833
- CTNNA1 (catenin alpha 1): IAGP from ClinVar PMID:28492532
- CTSB: IEP PMID:19367387
- CTSL: IEP PMID:19074676 | susceptibility, ISO PMID:12941783
- CTSS: IEP PMID:33062070
- CXCL10: IEP PMID:19187771
- CXCL12: IEP PMID:18451752
- CYB5R4: IAGP PMID:15504981; ISS from MouseDO
- CYBA: EXP from CTD PMID:15531508
- CYP11A1: ISO PMID:18481435
- CYP11B2: IAGP PMID:18771471
- CYP1A1: IAGP PMID:11996959
- CYP1A2: EXP from CTD PMID:22244987
- CYP2C19: treatment, ISO PMID:32742601
- CYP2C9: IAGP PMID:16325295
- CYP2E1: IEP PMID:12534643; ISO PMID:10049703; ISO PMID:10679205
- CYP3A4: ISO from CTD PMID:22244987
- DAG1: ISO PMID:16323284
- DCN: IEP PMID:18414424
- DCX: ISO PMID:18982449
- DEFB1: ISO PMID:14521940
- DGKD: EXP from CTD PMID:30718926
- DKC1: IAGP from ClinVar PMID:25741868
- DNM1L: treatment, ISO PMID:21820301
- DNMT1: ISO PMID:21818837
- DPP4: IMP PMID:19705345
- DRD2: IAGP PMID:18834717
- DSP: IAGP from ClinVar PMID:25741868
- ECE1: EXP from CTD PMID:16387788
- EDN1: EXP from CTD PMID:16387788; IEP PMID:19581418; ISO PMID:19286964
- EDNRA: EXP from CTD PMID:16387788; ISO PMID:19286964
- EDNRB: EXP from CTD PMID:16387788; ISO PMID:19286964
- EGFR: EXP from CTD PMID:22238402
- EIF3F: ISO PMID:12875716
- ENPP1: EXP from CTD; IAGP from ClinVar; IAGP from ClinVar PMID:10480624; 8 more | susceptibility, IAGP from OMIM
- EP300: ISO PMID:23737551
- EPAS1: ISO PMID:17914354
- EPC2: EXP from CTD PMID:30718926
- EPO: IEP PMID:16911620; IEP PMID:16936148
- ESR1: IAGP PMID:17097034; IAGP PMID:18854778
- ETS1: EXP from CTD PMID:30718926; IEP PMID:19225563; ISO PMID:19225563
- EXT2: IAGP from ClinVar PMID:25741868
- F12: IEP PMID:7974333
- F2: IEP PMID:17971179; IEP PMID:18487475
- F3: IEP PMID:17785358
- F7: IDA PMID:11689270; IEP PMID:15860378; IEP PMID:17785358; 2 more | susceptibility, IDA PMID:10332679
- F8: IEP PMID:7974333
- F9: IEP PMID:7974333
- FABP2: IAGP from ClinVar PMID:25741868
- FABP3: susceptibility, IAGP PMID:12872269
- FAM234A: EXP from CTD PMID:28869590
- FANCG: IAGP from ClinVar PMID:25741868
- FAS: EXP from CTD PMID:16123366
- FASLG: IAGP PMID:16691186
- FBN1: ISO PMID:20836762
- FFAR1: IDA PMID:19758793 | ameliorates, IMP PMID:19401434
- FGA: IEP PMID:7974333
- FGB: IEP PMID:7974333
- FGF2: IEP PMID:18279437
- FGF21: EXP from CTD PMID:26797127 | treatment, ISO PMID:21293445
- FGFR1: ISO PMID:22174314
- FGG: IEP PMID:7974333
- FKRP: IAGP from ClinVar PMID:28492532
- FLT1: ISO PMID:17823371
- FOXA2: IAGP PMID:11043867; IAGP PMID:18797817; ISO PMID:16772326
- FOXC2: IAGP PMID:15523639
- FOXO1: ISO PMID:22417654 | treatment, ISO PMID:20736318
- FRZB: IEP PMID:28240822
- FTO: EXP from CTD PMID:23104008; IAGP PMID:21294771; IAGP PMID:28890888; 2 more | susceptibility, IAGP PMID:29154870
- FUCA1: IEP PMID:16176171
- FXN: IAGP PMID:9588463
- G6PC1: IEP PMID:10866049; ISO PMID:16396963; ISO PMID:8865366
- G6PD: IEP PMID:12853069
- GAL: IEP PMID:15735230
- GAPDH: ISO PMID:28258188
- GCG: EXP from CTD PMID:23466488
- GCGR: IAGP PMID:7773293
- GCH1: IAGP PMID:25369080
- GCK: EXP from CTD PMID:15102714; IAGP from OMIM; IAGP from ClinVar PMID:10426385; 18 more | treatment, ISO PMID:22234649
- GCKR: EXP from CTD PMID:20081858; IAGP PMID:18556336; IAGP PMID:19241058; 2 more
- GCLC: EXP from CTD PMID:32715377
- GCLM: EXP from CTD PMID:32715377
- GFPT1: IEP PMID:17574229
- GFPT2: susceptibility, IAGP PMID:14764791
- GGT1: IEP PMID:19936701
- GH1: treatment, ISO PMID:26379831
- GHR: IAGP PMID:17537658
- GHRL: susceptibility, IAGP PMID:18848536
- GIP: IDA PMID:19126188; IDA PMID:19473824; ISO PMID:18937625; 1 more
- GIPR: IEP PMID:19386626; ISO PMID:11334402
- GJA1: ISO PMID:21573906
- GJB2: IAGP from ClinVar PMID:10376574
- GLIS3: EXP from CTD PMID:22158537; IAGP from ClinVar PMID:28492532
- GLO1: IAGP PMID:18413187
- GLP1R: EXP from CTD PMID:30718926; IAGP from ClinVar PMID:25741868
- GNAS: IAGP from ClinVar; IAGP from ClinVar PMID:11784876
- GNB3: EXP from CTD PMID:12511541; IAGP PMID:18656447
- GP2: EXP from CTD PMID:30718926
- GP6: IAGP PMID:33076381; IEP PMID:33859620
- GPD2: EXP from CTD PMID:16123366; IAGP from ClinVar; IAGP from ClinVar PMID:25741868; 1 more | susceptibility, IAGP from OMIM
- GPIHBP1: IAGP from ClinVar; IAGP from ClinVar PMID:21816778
- GPT: ISO PMID:25865565
- GPT2: ISO PMID:25865565
- GPX1: EXP from CTD PMID:16123366
- GPX3: IDA PMID:18936159; IEP PMID:18936159 | treatment, IEP PMID:24102912
- GRB14: EXP from CTD PMID:21874001 | susceptibility, IAGP PMID:27281273
- GRIN3A: treatment, ISO PMID:38028990
- GSK3B (glycogen synthase kinase 3 beta): ISO PMID:20821187 | treatment, ISO PMID:27164497
- GSTM1 (glutathione S-transferase mu 1): EXP from CTD PMID:22652274 | susceptibility, IAGP PMID:17979505; IAGP PMID:20739761
- GSTP1: susceptibility, IAGP PMID:20739761
- GSTT1: susceptibility, IAGP PMID:17979505
- H1-4: IAGP from ClinVar PMID:23945933
- H19: sexual dimorphism, IEP PMID:33116722
- HBA1 (hemoglobin subunit alpha 1): EXP from CTD PMID:16632892
- HBB: IDA PMID:36743921 | treatment, IDA PMID:19885177; ISO PMID:29342984
- HDAC1: ISO PMID:19553350
- HDAC2 (histone deacetylase 2): ISO PMID:19553350
- HECTD4: EXP from CTD PMID:35713687
- HFE (homeostatic iron regulator): IAGP PMID:30291871 | susceptibility, IAGP PMID:20097100
- HHEX: EXP from CTD PMID:23104008
- HIF1A: IEP PMID:23244125; ISO PMID:12234789; ISO PMID:17914354 | susceptibility, IAGP PMID:16046581
- HK1: EXP from CTD PMID:16123366
- HK2: IDA PMID:11319725; ISO PMID:7813813
- HLA-DQA1: susceptibility, IAGP PMID:16331578
- HLA-DRB5: EXP from CTD PMID:28869590
- HMG20A: EXP from CTD PMID:21874001
- HMGA1: EXP from CTD PMID:23512162; IAGP from ClinVar; ISS from MouseDO | susceptibility, IAGP from OMIM
- HMGCR (3-hydroxy-3-methylglutaryl-CoA reductase): IAGP PMID:17870053; ISO PMID:15312879
- HMOX1 (heme oxygenase 1): EXP from CTD PMID:12136229; IAGP PMID:17991645 | treatment, ISO PMID:23731386
- HNF1A: EXP from CTD PMID:28869590; IAGP from OMIM; IAGP from ClinVar PMID:10027594; 18 more | onset, IAGP PMID:18003757; IAGP PMID:27087001 | susceptibility, IAGP PMID:18332101; IAGP PMID:20716378; IAGP PMID:21208426; 1 more
- HNF1B (HNF1 homeobox B): EXP from CTD PMID:17603485; IAGP from ClinVar; IAGP from OMIM; 8 more | susceptibility, IAGP PMID:11317673
- HNF4A: EXP from CTD PMID:17317762; IAGP from OMIM; IAGP from ClinVar PMID:10051618; 11 more | susceptibility, IAGP PMID:18028455; IAGP PMID:18332101; IAGP PMID:18728231
- HP: EXP from CTD PMID:16506275 | treatment, ISO PMID:19996384
- HPX: EXP from CTD PMID:16506275
- HSD11B1 (hydroxysteroid 11-beta dehydrogenase 1): TAS PMID:16929377 | susceptibility, IAGP PMID:28750217
- HSD11B2: IEP PMID:17519316
- HSD17B3: ISO PMID:18481435
- HSD3B1: ISO PMID:18481435
- HSD3B2: ISO PMID:18481435
- HSF1: ISO PMID:24496227
- HSPA1B: IAGP PMID:15223990
- HSPA4 (heat shock protein family A (Hsp70) member 4): IEP PMID:22349026
- IAPP: EXP from CTD PMID:16123366; IEP PMID:19100955; IEP PMID:2441214; 2 more
- ICAM1: EXP from CTD PMID:24513509; IEP PMID:18299691; ISO PMID:20388520
- ID1: EXP from CTD PMID:16123366
- IDE: IAGP PMID:12765971; IAGP PMID:23776430; ISO PMID:10958757; 1 more
- IFNG: IDA PMID:18852529
- IFT172: IAGP from ClinVar PMID:25741868; IAGP from ClinVar PMID:28492532
- IFT57: IAGP from ClinVar PMID:25741868
- IFT74: IAGP from ClinVar PMID:25741868; IAGP from ClinVar PMID:28492532
- IGF1: IDA PMID:16005252; ISO PMID:18986336
- IGF1R: ISO PMID:17476475; ISO PMID:18986336
- IGF2: ISO PMID:10727441; ISO PMID:17476475
- IGF2BP2: EXP from CTD; IAGP from ClinVar | susceptibility, IAGP from OMIM
- IGF2R: susceptibility, IAGP PMID:16868148
- IGFBP3: IDA PMID:16005252
- IKBKB: IDA PMID:15685173
- IL10: IEP PMID:28843383 | susceptibility, IAGP PMID:19031431
- IL13RA1: EXP from CTD PMID:30718926
- IL1B: IEP PMID:28843383 | susceptibility, IAGP PMID:21205020
- IL1RN: disease progression, IAGP PMID:21205020 | susceptibility, IAGP PMID:17069782
- IL6: EXP from CTD; IAGP from OMIM; IAGP PMID:18573122; 3 more
- INPPL1: EXP from CTD PMID:12086927; IAGP PMID:12086927; IAGP PMID:15220217
- INS: EXP from CTD PMID:11522680; IAGP PMID:1569197; IAGP from ClinVar PMID:25741868; 2 more
- INS-IGF2: ISO from CTD PMID:19586609
- INSR: IAGP from ClinVar; IDA PMID:18972094; ISO PMID:17050616; 4 more | treatment, ISO PMID:19224872; ISO PMID:19251743; ISO PMID:23700236
- IRS1: EXP from CTD PMID:10430617; IAGP from ClinVar; IAGP from ClinVar PMID:12679424; 6 more | susceptibility, IAGP from OMIM
- IRS2: EXP from CTD; IAGP from ClinVar; IAGP from OMIM; 4 more
- ISL1 (ISL LIM homeobox 1): IAGP PMID:11978668; ISO PMID:30341898; ISS from MouseDO
- ITGA1: EXP from CTD PMID:30718926
- ITGA2 (integrin subunit alpha 2): IDA PMID:15025679; IEP PMID:15025679
- ITGAM: ISO PMID:21699626
- ITLN1: EXP from CTD PMID:23555749
- JADE2: EXP from CTD PMID:28869590
- JAZF1 (JAZF zinc finger 1): EXP from CTD PMID:18372903
- KCNJ11: EXP from CTD PMID:16123366; IAGP from ClinVar PMID:10559219; IAGP from ClinVar PMID:11318841; 16 more
- KCNK16: EXP from CTD PMID:22158537
- KCNMB1: ISO PMID:18790848
- KCNN4: ISO PMID:21463632
- KCNQ1: EXP from CTD PMID:18711366 | susceptibility, IAGP PMID:27281273
- KCNU1: EXP from CTD PMID:28869590
- KDR: IEP PMID:17898089
- KIF11: IAGP from ClinVar PMID:25741868
- KIF6 (kinesin family member 6): sexual dimorphism, IAGP PMID:25629058
- KL: EXP from CTD PMID:28869590; ISO PMID:23967103
- KLF11 (KLF transcription factor 11): IAGP from ClinVar PMID:15774581; IAGP PMID:15774581
- KLF14: EXP from CTD PMID:29632379
- KMT2D: ISO PMID:23826075
- KSR2: EXP from CTD PMID:30718926; IAGP from ClinVar PMID:24209692
- LCN2: IEP PMID:19949414
- LEP: EXP from CTD PMID:15070752; ISO PMID:19289493; ISS from MouseDO | susceptibility, IAGP PMID:18564365
- LEPR: EXP from CTD PMID:20175764; IAGP PMID:18439701; IAGP PMID:22215535; 3 more | susceptibility, IAGP PMID:17065694 | treatment, ISO PMID:16284652
- LIPC: EXP from CTD PMID:15126514; IAGP from ClinVar; IAGP from OMIM; 4 more | susceptibility, IAGP PMID:15656877
- LIPE: IEP PMID:15609025
- LMF1: IAGP from ClinVar PMID:25741868
- LMNA: IAGP PMID:17327437
- LNPEP: IEP PMID:11701721; ISO PMID:16967782
- LONP1: IAGP from ClinVar PMID:28492532
- LPL: IAGP from ClinVar; IAGP PMID:18985010; IAGP PMID:8641022; 1 more | treatment, ISO PMID:29981201
- LRSAM1 (leucine rich repeat and sterile alpha motif containing 1): IAGP from ClinVar PMID:25741868
- LTA: onset, IAGP PMID:15729581
- MAEA: EXP from CTD PMID:22158537
- MAFA: IEP PMID:24013263; ISO PMID:16772326; ISO PMID:20424231; 1 more
- MAN2B1 (mannosidase alpha class 2B member 1): IAGP from ClinVar PMID:28492532
- MAP1LC3A: treatment, ISO PMID:21820301
- MAP3K8: ISO PMID:28724746
- MAPK1: ISO PMID:21911753; ISO PMID:27259299; ISO PMID:28757391 | treatment, ISO PMID:19164460; ISO PMID:26860984

Disease: type 2 diabetes mellitus
A diabetes mellitus that is characterized by high blood sugar, insulin resistance, and relative lack of insulin.
Identifier: DOID:9352
Synonyms: adult-onset diabetes mellitus; diabetes mellitus, noninsulin-dependent, late-onset; Diabetes Mellitus, Type II; Diabetes mellitus with hyperinsulinemia; insulin-resistant diabetes mellitus; Ketosis-Resistant Diabetes Mellitus
Parent terms: is a diabetes mellitus
Child terms with annotated genes: lipoatrophic diabetes mellitus (3); diabetic angiopathy (208); Type 2 Diabetes Mellitus 5 (1); Noninsulin-Dependent Diabetes Mellitus with Deafness (3); Type 2 Diabetes Mellitus 1 (3)
